response to bmp
Homo sapiens, Harmonizome dataset GO Biological Process Annotations

Any process that results in a change in state or activity of a cell or an organism (in terms of movement, secretion, enzyme production, gene expression, etc.) as a result of a bone morphogenetic protein (BMP) stimulus. (Gene Ontology, GO_0071772)

Link: http://amigo.geneontology.org/amigo/term/GO:0071772
Set type: biological process
Association: gene-biological process associations from curated gene annotations
Measurement: association by literature curation

Genes (22):
DLX5 TNMD NOG HEYL SCX TMEM100 SMAD1 GDF2 ACVR2A COL2A1 ACVRL1 CER1 ADAMTS12 SFRP1 ADAMTS7 PHOX2B GATA5 BMP2 GATA6 RUNX2 GATA3 SMAD5
